scavenger receptor activity
Sus scrofa, Gene Ontology annotations

Combining with any modified low-density lipoprotein (LDL) or other polyanionic ligand and delivering the ligand into the cell via endocytosis. Ligands include acetylated and oxidized LDL, Gram-positive and Gram-negative bacteria, apoptotic cells, amyloid-beta fibrils, and advanced glycation end products (AGEs).

Identifier: GO:0005044
Parent terms: is a cargo receptor activity
Aspect: molecular function
Evidence codes: IBA biological aspect of ancestor; IEA electronic annotation

Genes annotated directly (2):
- SSC5D (scavenger receptor cysteine rich family member with 5 domains): enables, IBA; IEA
- MEGF10 (multiple EGF like domains 10): enables, IBA; IEA

Genes annotated directly: enables, IBA (16):
- LOC110258535 (antigen WC1.1)
- CD163 (CD163 molecule)
- SCARB1 (scavenger receptor class B member 1)
- A0A8W4FEE8
- A0A8W4FP70
- A0A287AJS7
- SCART1 (scavenger receptor family member expressed on T cells 1)
- MARCO (macrophage receptor with collagenous structure)
- A0A287AM38
- LOC100627089 (antigen WC1.1)
- CD6 (CD6 molecule)
- A0A286ZUU1
- MEGF6 (multiple EGF like domains 6)
- SSC4D (scavenger receptor cysteine rich family member with 4 domains)
- A0A287A4N3
- LOC100511343 (platelet glycoprotein 4)

Genes annotated directly: enables, IEA (8):
A0A4X1TT69, ACKR3, ACKR4, ENDOU, ENPP1, ENPP2, STAB1, VTN

Genes annotated directly: enables, IEA; IBA (5):
CXCL16 MSR1 SCARB2 SCARF1 SCARF2
